polypeptide N-acetylgalactosaminyltransferase activity
Homo sapiens, Gene Ontology annotations

Catalysis of the reaction: UDP-N-acetyl-D-galactosamine + polypeptide = UDP + N-acetyl-D-galactosaminyl-polypeptide. This reaction is the modification of serine or threonine residues in polypeptide chains by the transfer of a N-acetylgalactose from UDP-N-acetylgalactose to the hydroxyl group of the amino acid; it is the first step in O-glycan biosynthesis.

Identifier: GO:0004653
Parent terms: is a acetylgalactosaminyltransferase activity; is a catalytic activity, acting on a protein
Aspect: molecular function
Evidence codes: IBA biological aspect of ancestor; IDA direct assay; IEA electronic annotation; IGI genetic interaction; IMP mutant phenotype; NAS non-traceable author statement; TAS traceable author statement

Genes annotated directly (19):
- GALNT13 (polypeptide N-acetylgalactosaminyltransferase 13): enables, IDA PMID:22186971; TAS; IEA; IBA
- GALNT11 (polypeptide N-acetylgalactosaminyltransferase 11): enables, IDA PMID:24226769; TAS; IEA; IBA
- GALNT10 (polypeptide N-acetylgalactosaminyltransferase 10): enables, IDA PMID:12417297; IDA PMID:18562306; IDA PMID:19460755; TAS; 2 more
- GALNT12 (polypeptide N-acetylgalactosaminyltransferase 12): enables, TAS; IEA; IBA
- GALNT16 (polypeptide N-acetylgalactosaminyltransferase 16): enables, IDA PMID:22186971; IEA; IBA
- GALNT8 (polypeptide N-acetylgalactosaminyltransferase 8): enables, TAS PMID:10767557; TAS; IEA; IBA
- GALNTL6 (polypeptide N-acetylgalactosaminyltransferase like 6): enables, IDA PMID:22186971; IEA; IBA
- GALNT1 (polypeptide N-acetylgalactosaminyltransferase 1): enables, IDA (has input FGF23) PMID:16638743; IDA PMID:22186971; TAS PMID:7592619; IDA PMID:8690719; 4 more
- GALNT7 (polypeptide N-acetylgalactosaminyltransferase 7): enables, TAS PMID:10544240; TAS; IEA; IBA
- GALNT6 (polypeptide N-acetylgalactosaminyltransferase 6): enables, TAS PMID:10464263; IDA PMID:31932717; TAS; IEA; 1 more
- GALNT18 (polypeptide N-acetylgalactosaminyltransferase 18): enables, IDA PMID:22186971; IEA; IBA
- GALNT5 (polypeptide N-acetylgalactosaminyltransferase 5): enables, IDA PMID:10545594; TAS; IEA; IBA
- GALNT3 (polypeptide N-acetylgalactosaminyltransferase 3): enables, IDA (has input FGF23) PMID:16638743; IGI with FGF23 PMID:17129170; IMP PMID:17129170; IDA (has input FGF23) PMID:31932717; 6 more
- GALNT17 (polypeptide N-acetylgalactosaminyltransferase 17): enables, IEA; IBA
- GALNT4 (polypeptide N-acetylgalactosaminyltransferase 4): enables, IDA (has input FGF23) PMID:16638743; IDA PMID:29208955; IDA PMID:9804815; TAS; 2 more
- GALNT14 (polypeptide N-acetylgalactosaminyltransferase 14): enables, TAS; IEA; IBA
- GALNT9 (polypeptide N-acetylgalactosaminyltransferase 9): enables, NAS PMID:10978536; TAS; IEA; IBA
- GALNT2 (polypeptide N-acetylgalactosaminyltransferase 2): enables, IDA (has input immunoglobulin complex (human); part of protein maturation) PMID:12438318; IDA PMID:16434399; IDA (has input FGF23) PMID:16638743; IDA PMID:18562306; 5 more
- GALNT15 (polypeptide N-acetylgalactosaminyltransferase 15): enables, TAS; IEA; IBA
